DNMT1 (DNA methyltransferase 1)
Homo sapiens, ChEA3 tissue library, brain

Content: genes co-expressed with the factor in samples of this tissue

Co-expressed genes (300):
RANBP1, DEK, TYMS, CTB-63M22.1, HNRNPM, FBL, PTBP1, RPL10A, RPS2, SNRPD1, RPSA, ANP32B, IGF2BP1, UHRF1, HNRNPD, RPL11, RPS17, NUCLEOLIN, HNRNPAB, YBX1, LOC102724594, RPL36, RPL14, MCM4, RPS21,
RPS13, RPS26, PABPC1, RPL35, IGDCC3, RPS23, RPS6, RPS16, RPL12P38, RPL12, SNRPF, DHFR, GATC, HMGN1, ZNF90, RPL7A, PTMA, RAN, DUT, PCNA, CDT1, NASP, CENPV, ILF3, RP11-621K7.1,
AC090498.1, RP11-691N7.6, RPS29, AC010970.2, RPL13, NACA, SERBP1, NME2, RPL22, HMGB1P5, RPL19, RPL35A, RP11-452G18.2, RPL23, TCF3, RPS3, RPL30, PA2G4, AC006386.1, AC012005.1, LMNB1, AC016739.2, RPL28, RP11-864N7.2, RPS7,
RPL32, RPS8, RPL6, RPS12, SNRPB, RPS20, SRSF7, RPS10, TMA7, TKT, SNRPFP4, RPL38, RP11-36C20.1, RPLP0P2, RPL24, RACK1, NDUFS6, RPL23A, CBX1, RPS28, H3C12, SNRPA, PIGL, BTF3, PRICKLE4,
RPL17, H4C3, RPL13A, PHYKPL, LSM4, RPS25, NACA4P, SNRPD3, RPL31, EEF1B2, GINS2, AC018738.2, LRRC75A, RPL18A, RPLP2, RP11-397K18.1, PARP1, SMARCC1, RPLP0, SRSF9, LOC401913, RP11-815D16.1, CHAF1A, TRBV23OR9-2, KRT8P6,
RP11-554D15.2, SLC25A47P1, RP4-630C24.1, KRTAP10-13P, CSF2RBP1, AC138517.5, COMMD4, IGKV6D-41, RP11-712C7.2, NTF6B, NAMPTP3, KRTAP4-6, COX6CP5, RP11-48L13.1, RPL17-C18orf32, KRTAP1-4, KRTAP4-2, RP11-197B12.1, KRTAP2-4, TUBB4BP1, RP11-305F5.2, RPL23AP54, FUS, RP4-663N10.3, LA16C-2F2.5,
AC097499.2, IGLVVI-25-1, RP11-23A22.1, LCN1P2, IGHVII-26-2, FAM166AP2, RP11-568A7.1, OR51H2P, OR1M4P, IGKV3D-34, RP11-265D20.1, OR4A9P, IGHV3-29, OR5A2, OR5H14, RP11-404F10.5, AC138472.4, AC073465.2, RPL35AP4, RP11-472E5.3, RP11-510M2.8, CHEK2P3, RARRES2P8, MGAT2P1, RP1-276J11.3,
RP5-1125M8.3, RP11-812E19.5, AC092601.1, RP5-1014O16.10, UGT1A2P, RP11-170L3.5, TAF9P1, TAF9P2, POM121L12, AARS1P1, KIR2DS1, RP11-450H5.4, AC006133.7, RPL23AP76, MRPS36P2, RP5-1014O16.9, MAGEB6B, IGKV1-32, IGKV1D-35, IGHV3-75, RP11-864G5.7, IGLV3-26, RP11-762N20.1, IGHV1OR15-9, OR5H5P,
RP11-586D5.3, IGLC4, AC002523.1, RP5-862K6.4, MRPL57P7, RP11-723C11.2, DEFB114, IGHVII-22-1, RP11-507A3.1, RPL18AP17, CTD-2351A8.1, OR4R2P, RP4-785J1.1, RBMY2UP, RP11-138A23.1, RP11-626K17.2, RP11-776A13.2, NDUFB2P1, LL22NC03-84E4.13, AC024361.1, RP11-349F21.1, SLC9B1P1, RNF138P2, CTD-2206N4.1, XXBAC-BPG13B8.11,
OR5AP1P, RP11-480G3.1, OR4K13, LL22NC03-23C6.12, BPY2, BPY2B, BPY2C, RP11-114H7.3, RP11-433B3.1, SLC20A1P3, AC127391.3, RP11-241N4.2, RP11-536C10.17, MTND5P34, RP11-344N17.15, MTND6P20, RP13-77O11.11, RP11-501H19.2, IGHVII-53-1, IGHV3-54, LL22NC03-24A12.8, SLC2AXP1, RP11-61D1.2, IGLV3-7, RFPL4AP5,
OR5M7P, RP11-25D10.1, FAM166AP9, IGKV2-14, RP11-5P18.11, CDY15P, AF238378.7, ZNF970P, IGLVIV-66-1, SLC20A1P2, IGLVI-68, IGKV3-25, RP4-775C13.3, RP11-196I18.2, RPS28P8, RP5-1014O16.1, RP11-170L3.7, IGKV2D-14, RP11-38O23.7, NPAP1P7, RP11-144A16.4, RP11-638D14.1, S100A7P3, RPL36P1, RP11-744J10.2,
REXO1L5P, TOMM22P3, RP11-575N15.1, RP11-813B8.2, RP11-421N10.1, IGHVII-78-1, RP11-539E17.3, RAB9AP4, SNRPGP7, BNIP3P2, IGHVII-62-1, OFD1P13Y, AC009969.1, RP1-81D8.6, GS1-466O4.2, RP11-347H15.6, OR4Q2, CTD-2358C21.2, CTD-3051L14.14, RP11-552J9.13, AC007967.4, CDY8P, RP11-226F19.1, ZNF861P, IGHVII-49-1
